# autosomal recessive nonsyndromic deafness 3

Organism: Drosophila melanogaster
Source: Alliance of Genome Resources disease annotations
Evidence codes: IEA electronic annotation

An autosomal recessive nonsyndromic deafness that is characterized by prelingual onset with severe to profound, stable hearing loss and has material basis in mutation in the MYO15A gene on chromosome 17p11.

Associated genes (1):
- Myo10A (Myosin 10A): implicated via orthology, IEA based on MYO15A (Hsa), Myo15a (Mmu)

Identifier: DOID:0110488
Synonyms: autosomal recessive deafness 3; autosomal recessive deafness 3, neurosensory nonsyndromic recessive deafness 3; autosomal recessive nonsyndromic hearing loss 3; DFNB3; neurosensory nonsyndromic recessive deafness 3; NRSD3
Parent terms: is a autosomal recessive nonsyndromic deafness
